Organism: Homo sapiens
Source: Enrichr library TISSUES Experimental 2025
Set type: genes or proteins expressed in a tissue or cell type
Resource: https://tissues.jensenlab.org/Search

Genes (986):
GARIN4 RBL2 ZNF280A KIF2C ZHX1 NUB1 FAM168B TP53AIP1 SLC3A1 CYP1A1 LRRC3 AK3 TRIM49C APH1A RNASEK TAS1R1 EPGN CSDC2 CLPSL2 CACNA1B SPOCK3 RADIL ST6GAL2 TPPP2 FFAR3
LILRA5 CFAP92 PKNOX2 AMZ1 ST18 BFSP2 HTR4 NIPSNAP2 PLA2G2D SORCS3 APTX GARIN1B KNDC1 CIMAP1A GPC2 NQO2 NMNAT2 VIM TMEM132C IFNA16 NEURL1 KCNA5 ATXN3L DBX1 AGMAT
GSR ZACN PHACTR3 PRDM12 ALDH5A1 ZIC1 TRIP10 TRPM5 NTN1 HAL SAMD7 BHLHE23 ACY1 DCDC2C TAFA3 VSX2 ALDH9A1 PBLD NEU2 CES5A NXPE4 ASB4 CHST8 GZMM RHBDL3
RALY IFNA2 SMPD1 IFNA21 GJC3 GOLGA6L2 AKAP1 KRT12 POU2AF1 IDH3A ARGFX CDCA7 CEP63 OR1S1 FKBP1C OR4C15 KRT38 TDRD1 OTUD7A MCEMP1 TMEM167A OR10V1 AADACL4 NOBOX TNFRSF1A
KNG1 TBX18 KRTAP8-1 MAGEA11 WNT2B ITIH6 LRRC4B GATM OR7C2 SHISA7 MMP10 NOD2 NKX2-2 RXRG NUP210L LYSET GFRAL RNASE11 PMAIP1 CALML6 NMBR VIPR2 CD1B SLC1A7 EFCAB12
DUSP10 TMEM74 TENT5D NDUFC1 SPHKAP COLEC10 CACNG1 LRRC55 TNFRSF13B URI1 HBG1 SCAND1 TRIM61 OR8D1 PKD2L1 TSPAN32 NPM1 CCDC42 KLHL34 CARD14 PROKR2 RLN3 FOXI1 OAT DPYSL4
MSTN USF2 CABP5 SLC6A5 IFNA14 IZUMO2 EDDM3A JPH3 CNBD2 MLIP DQX1 GLRA3 ERN2 NSG2 KRT24 ATP5PB MLC1 CEACAM18 CT83 CCDC172 MS4A14 CTR9 PRR7 NODAL AIFM1
CD101 PRLHR PGK2 HBZ KCNA10 C1QTNF2 PRDM8 EPS8L3 DCAF5 SRRM4 PDZK1 IGFL2 TMEM37 TCP11X2 DLL3 AMACR CCKBR IFNA7 CDC20B PPDPFL RNF222 INPP5J FGF16 HSPA5 SPAG16
TMEM215 CRACR2A LRRC3B LRRC18 TUFM ADRA1D ZNF80 UCP3 FAM209A RPL6 PNLIPRP3 NCCRP1 PRPF40A WFDC5 MGAT5B PLEKHG7 PODNL1 GARIN6 CLEC17A CCRL2 PPARGC1A AMFR TACR3 ZBED11 KLHL6
TSR3 C1QL2 TMEM258 OR6N2 DEFB1 UTP4 GPR50 TMBIM4 LDHC SH2D6 IFNA8 NPEPPS TEX22 SYNPO2L MAGEC1 RESP18 DCHS2 NPVF MRAP LHB TDP2 ZFP91 ALDOB FRMPD2 MCF2L2
MYPN ZNF474 SIX2 BLM ANKRD34B LAPTM4B AKR7A3 NEUROD4 GALM RFPL4A MRPL46 SMTNL1 FAM216B LKAAEAR1 FGFBP2 HBD NKPD1 GRM5 TMPRSS11B PARG PAQR5 GDF10 CEP55 PAQR7 HTR1E
F7 TAAR1 ENO1 SPINT2 SCN2B POSTN RTL4 IFNA17 INHBB UQCRC1 FAM133A KRT37 BIRC7 TAF13 FAM131B COL23A1 SLC7A4 DCAF8L1 EIF2S3B TWIST1 LRRC26 HYAL4 CENPI GPR3 UCHL1
IL25 EPHX4 APLP2 NARS1 MYF5 CIB3 FAH KRT72 ALDH6A1 SPANXN4 ZNF804A KASH5 PRR13 RYR3 SLC25A3 HTR1D GFI1 DNAJC11 TRIM58 DHH KLRC4 TRIP13 P2RX2 H2AP S100Z
PPEF2 CTNNAL1 CYB5R3 ULBP2 OR6F1 KNCN GHSR SPIC GOLGA8A PCDHA6 RTP3 ACACB KCNJ15 OR4C3 TPH2 FAM9B MCHR1 PPEF1 SUOX TNXB TRARG1 ITPRIPL1 OR10X1 PADI3 DRC8
SLC25A39 SPINT4 NXPH1 IFNA6 HMG20B C1QTNF4 DSG4 DNMT3B MCIDAS TRIM67 RBM5 LRIT2 SLC3A2 ABHD1 MYO1H KRTAP23-1 IL10 CELSR3 ATP1B1 CEACAM16 OR6K3 OR2M4 CA2 KCNQ3 SIRPD
NLRP12 SCN4A SPATA31D1 M1AP DEFB121 TMEM52B PDCD1LG2 ZAR1L ANHX FAM78A MRFAP1 PLA2G5 LINGO4 WNT16 EEF2 PCDHB12 OR8S1 PPP1R15B PLEKHS1 SCGB2A2 PIF1 LGR6 TMC5 TREML2 SMAD5
SORD SYS1 QRFP UCN3 OTOP3 CEMIP GLRA2 VRTN TRAP1 TH HMX2 ADIG ZIC3 MYH2 KRT28 FAHD1 DYNLL2 KHDC3L SNX2 AHCY OVCH1 CD244 AK4 SEMA3E NHEJ1
EFCAB10 KLF3 OR4K15 TVP23A LPIN2 KLF6 MUC6 RUVBL2 PAX9 ANGPTL5 CCDC27 TDRD12 GFM2 LAMP5 SLC38A2 IFT22 CPSF4L NCR2 SPRY3 RTP5 SLFN12L TMEM176A GCM2 KRT77 SIGLEC7
NFAM1 TRIM17 CABYR ADGB TMEM106A CPLX4 NR5A2 MOBP ECHS1 NONO FAT3 OR10Q1 DPPA2 SLC9B1 KRT1 MS4A5 CLRN1 KCNH7 SAXO5 RNASE9 H1-7 OXT MAMSTR PLD4 NEUROG2
NME2 MELK ZNF547 GPR173 SPATA12 LYPD2 EME1 CALHM3 S100A5 RGS2 SMIM7 APBA2 ARHGAP40 P2RX7 ATP6V0A1 DCAF4L2 COX8C NELL2 LGI1 SPTBN2 RTN4RL1 KRT36 APOL5 ASH2L RWDD3
ABCA12 GPS2 PCSK1 CMTM2 ABAT DCC TNFAIP6 UBE2U SLC35F4 CNDP2 OR10K1 CABP7 ADGRB3 FAM163A CABP4 SPDYC CASP5 ZNF530 ADAD1 ABRA KRT5 TMEM59 SEM1 HSPD1 GRIK3
WNT4 SYNPR SALL1 ZNF683 DHRS9 GLT6D1 GPR12 ADAMTSL5 CIMIP2C CAPN9 LDLRAD2 PPIAL4A OTP PRR33 PRSS53 CBLL2 BORA RASGEF1A DAZAP2 CCR7 OPN1SW CYB5D1 HBA2 ASB5 FMO1
SLC15A5 PHEX UQCRFS1 VCF2 PARP3 CATSPERB KLK10 ADGRG3 PCDHB13 C4B BBOX1 CALML5 FSIP2 KRT3 MEIOB IGFBP4 CRTAM ZFAND1 KRT16 ZFHX2 PRR30 SLC6A14 NOXO1 ALOXE3 SLC35A3
WDR88 LRRC73 DEFB134 UBD LGR4 FST CS HES3 GRID2IP OR51M1 DCST1 HS3ST5 EDN3 XPNPEP2 KRTAP24-1 HPDL ALDH2 JUN EFCAB3 RPL5 SERF1B EXTL1 PXT1 ADGRG4 AMH
ZFHX4 CABP2 MYH11 TMPRSS9 ASIC2 RPL7L1 MTUS2 SGO1 SCGB2B2 OR2D3 SUPT7L ANKRD11 IFNA13 CXCL11 TCEAL9 UBQLNL YPEL4 IFNE SAMD13 MRGPRD RPS19 GAL3ST4 GBX2 PTH2R GPR137C
EXD1 PAQR9 NADK SNRNP35 TMEM244 QRICH2 TMPRSS7 SPEF1 PRDX1 MMP12 IFNA5 FITM1 ATP5F1A OR8K1 ZNF296 EDAR CCL25 FCMR SLC16A14 SLC52A1 PLA2G4D GLI2 TOGARAM2 PIM3 KRT84
IRS4 FGL2 RAB3IP FASLG NIPSNAP1 SLC35E1 TFAP2C LENEP CORO6 GPR149 MDH2 TMEM9 HOXD8 KLF17 CCDC12 CHRFAM7A SLC35F1 CHIA BEND4 OAZ3 FGF19 OR4X2 GNB1L DACH2 HNRNPK
RAD9B CCR9 HAPLN3 NLRP7 DCXR LOXHD1 TMEM225 THSD7B DDC CNTF PLEKHD1 RFPL4AL1 DDAH1 HTR1A PRR29 ACADSB MARCHF3 PLAAT1 LRRC74A KIF25 OLAH XK PPP1R10 OR10K2 CFAP65
E2F2 TMEM221 ACO2 CDH22 POU3F3 SGCB GTF3A KIAA2012 KCNE5 NRIP3 KLHL31 ACO1 NIM1K OR10A5 CETN3 GPR31 GATA4 FAM53A LHX2 ABCB5 ABCG8 ABCD2 TOPAZ1 OR1S2 NLRP13
SVIP ADGRF4 GABRB1 TERB2 FCAMR MS4A10 SPDYE3 CLPS EPHX3 P2RY2 TMEM123 NDP ACAD9 ODAD1 LRRC53 NDUFA10 LYZL4 CRYL1 TAAR5 ECRG4 SOX8 CSF3 KLHL33 REG4 G0S2
HAS3 CFAP61 FFAR4 APOBEC3A_B FBXW10B OR11H4 DDI1 KDM4D KLF11 LCNL1 BHLHA9 MYOM3 PCSK2 ILF2 PRAME ARSH BHMT GUCA1C SOFU1 CDCA2 NRN1L PFN3 WFDC8 SYNCRIP PRR32
SKA1 TRAIP CORO1C LTB4R2 ST8SIA2 NNT BHMT2 RPGRIP1 RETREG1 LHX6 SDR9C7 CPA5 PITPNM3 MYH1 PMCH LRRC31 AXDND1 LRPPRC DNAJC25 GRIN2C MAGEB5 IRX6 TAS2R42 KLHDC8A KBTBD12
SP7 NFE2L1 EPAS1 IL1A CIMIP4 METTL21C DISP3 FANCE KCNG1 KRT27 SLC13A1 ESR2 SIGLECL1 CRISP3 IFNA4 AGTR2 SERF2 CCDC82 GDF6 SULT1A4 CHRNA5 H2BW1 SENP6 OAZ1 PPIB
IDS S1PR4 ST6GALNAC1 MKX SP3 ATP13A5 ANAPC16 LMAN1 CANX HPD TLX3 OR51T1 DDIAS HIPK3 F9 POLR3GL AIRE KRTAP21-3 ABHD14A-ACY1 CRISPLD1 CARTPT ZNF280B CITED1 NDUFV1 IFNA10
TMEM233 PTPRR ITGA1 KPNA7 KRT74 NELFCD P4HB NPY4R2 CR1L PRAC1 RNF19B TRABD2A RNF212B PPWD1 CCDC184 MORF4L2 TBX5 GINS1 MEIS3 AKAP8L B4GALNT4 MAT2B MAPK8IP2 CDCP2 LRP2
LCE3E BEST3 KDM1A ADAMTS2 CCDC15 GPR135 GPR152 DRD1 CRYGN TGM5 RPS18 PIK3R5 DPYS ANGPTL6 NT5DC4 COL13A1 REM2 KCTD4 SPMIP7 DLX2 WIF1 KRT2 KCNJ6 GGN LMO7
TTC9B NOTO SLC60A1 CFAP157 OR6B1 GPR139 KCNJ12 TKTL1 ATXN1L ARMH1 RIIAD1 KANK4 DENND2C PCOLCE2 KRT25 FOXD3 BTNL2 IL17D PLA2G10 ANKRD7 FTL TTYH1 CRX EREG INSC
TMEM63C CDHR4 CDC25A IGSF22 SYT5 EIF4A2 CHI3L2 TSACC COMT CHRNA1 NHLH1 KRT26 CETN1 FECH SBK2 HNRNPA1L2 OGDHL TMEM229B ASTL DCAF11 SLC39A5 MKLN1 ASB10 CDT1 SFXN2
MICB OTUD6A RIMS2 MC4R LRRC15 OTOP1 GRM8 OR56B4 CST9 PEBP1 SOX2 BMP3 COLGALT2 RXFP3 EN1 TAS2R1 MARCHF10 PRRG3 FNDC11 LY9 ANO2 LHCGR SCEL LYPD6 MYH13
RAB41 TMEM174 HSFX2 ZFR SSMEM1 WNT10A TTLL8 NDFIP1 TRIB3 MYRFL SYNGR3

Gene list: EXCRETORY GLAND
